# Gria3

Organism: Mus musculus
Source: miEAA, NPInter mature

microRNAs (2):
- mmu-miR-182-5p
- mmu-miR-6240
